Organism: Caenorhabditis elegans
Source: Alliance of Genome Resources disease annotations
Evidence codes: IEA electronic annotation

Associated genes (6):
- lmn-1 (Lamin-1): implicated via orthology, IEA based on LMNA (Hsa)
- ifa-1 (Intermediate filament protein A;Intermediate filament protein ifa-1): implicated via orthology, IEA based on LMNA (Hsa)
- ifc-1 (Intermediate filament protein ifc-1): implicated via orthology, IEA based on LMNA (Hsa)
- ifb-2 (Intermediate filament protein ifb-2): implicated via orthology, IEA based on LMNA (Hsa)
- mua-6 (Intermediate filament protein ifa-2): implicated via orthology, IEA based on LMNA (Hsa)
- ifa-3 (Intermediate filament protein ifa-3): implicated via orthology, IEA based on LMNA (Hsa)

Disease: lipoatrophic diabetes mellitus
A type 2 diabetes mellitus that is characterized by severe insulin resistance and lipodystrophy.
Identifier: DOID:11712
Synonyms: FAMILIAL PARTIAL LIPODYSTROPHY 2; lipoatrophic diabetes
Parent terms: is a lipodystrophy; is a type 2 diabetes mellitus
